Curated Gene Ontology annotations of one organism
Evidence codes: ISS sequence or structural similarity

NADH dehydrogenase (ubiquinone) activity (molecular function, GO:0008137)
- MT-ND1 (NADH-ubiquinone oxidoreductase chain 1): enables, ISS
- MT-ND4L (NADH-ubiquinone oxidoreductase chain 4L): enables, ISS

mitochondrial electron transport, NADH to ubiquinone (biological process, GO:0006120)
- MT-ND1: involved in, ISS

mitochondrial respiratory chain complex I assembly (biological process, GO:0032981)
- MT-ND1: involved in, ISS

mitochondrial inner membrane (cellular component, GO:0005743)
- MT-ND1: located in, ISS
- MT-ND4L: located in, ISS
- MT-CYB (Cytochrome b): located in, ISS

respiratory chain complex I (cellular component, GO:0045271)
- MT-ND4L: part of, ISS

Organism: Zaglossus bruijni
